ERUCIC ACID
Homo sapiens, Probes & Drugs

Targets (4):
- PPARA (peroxisome proliferator activated receptor alpha): biochemical pActivity 4.52
- PPARD (peroxisome proliferator activated receptor delta): biochemical pActivity 4.52
- PPARG (peroxisome proliferator activated receptor gamma): biochemical pActivity 4.52
- TDP1 (tyrosyl-DNA phosphodiesterase 1): biochemical pActivity 4.35
